Organism: Drosophila melanogaster
Source: Gene Ontology annotations
Aspect: molecular function
Evidence codes: IBA biological aspect of ancestor; IEA electronic annotation; ISS sequence or structural similarity

Genes annotated directly (1):
- Pmvk: enables, IEA; ISS; IBA; ISS PMID:14960281; 1 more

GO term: phosphomevalonate kinase activity
Catalysis of the reaction: (R)-5-phosphomevalonate + ATP = (R)-5-diphosphomevalonate + ADP + H+.
Identifier: GO:0004631
Parent terms: is a kinase activity; is a phosphotransferase activity, phosphate group as acceptor
